GO term: cyclin/CDK positive transcription elongation factor complex
Species: Danio rerio
Database: Gene Ontology annotations
Description: A transcription elongation factor complex that facilitates the transition from abortive to productive elongation by phosphorylating the CTD domain of the large subunit of DNA-directed RNA polymerase II, holoenzyme. Contains a cyclin and a cyclin-dependent protein kinase catalytic subunit.
Identifier: GO:0008024
Parent terms: is a transcription elongation factor complex; is a nuclear cyclin-dependent protein kinase holoenzyme complex; is a carboxy-terminal domain protein kinase complex
Aspect: cellular component
Evidence codes: IBA biological aspect of ancestor

Genes annotated directly: part of, IBA (5):
- ccnt1 (cyclin T1)
- ccnk (cyclin K)
- ccnt2a (cyclin T2a)
- cdk12 (cyclin dependent kinase 12)
- cdk13 (cyclin dependent kinase 13)
